homomeric SMAD protein complex
Homo sapiens, Gene Ontology annotations

A protein complex composed of a single type of SMAD family proteins. In the absence of Smad4, phosphorylation of R-SMADs results in their homotrimerization. However, these complexes do not appear to import into the nucleus and are assumed to be transcriptionally inactive.

Identifier: GO:0071142
Parent terms: is a SMAD protein complex; part of cytoplasm
Aspect: cellular component
Evidence codes: IEA electronic annotation; IPI physical interaction

Genes annotated directly (3):
- SMAD1 (SMAD family member 1): part of, IPI PMID:11779505; IEA
- SMAD2 (SMAD family member 2): part of, IPI PMID:11779503
- SMAD3 (SMAD family member 3): part of, IPI PMID:29234012
